GOMF_MAST_CELL_SECRETAGOGUE_RECEPTOR_ACTIVITY
Mus musculus, MSigDB 2026.2.Mm, GO molecular function

mast cell secretagogue receptor activity

Exact source: GO:1990595

Members (11):
- Mrgpra9 (MAS-related GPR, member A9)
- Mrgpra4 (MAS-related GPR, member A4)
- Mrgprb2 (MAS-related GPR, member B2)
- Mrgprb3 (MAS-related GPR, member B3)
- Mrgpra2a (MAS-related GPR, member A2A)
- Mrgprb4 (MAS-related GPR, member B4)
- Mrgprb8 (MAS-related GPR, member B8)
- Mrgprx2 (MAS-related GPR, member X2)
- Mrgpra3 (MAS-related GPR, member A3)
- Mrgprb5 (MAS-related GPR, member B5)
- Mrgprb1 (MAS-related GPR, member B1)
